GLIS3 (GLIS family zinc finger 3) (part 1 of 3)
Homo sapiens, GTRD 20.06

Method: at least one ChIP-seq meta-cluster of the factor in the promoter, -1000 to +100 bp from the transcription start site

Bound genes (6098):
NFKB2, TM6SF1, ENTPD8, IFT54, CTDP1, LCOR, ENSG00000279363, AC073842.1, BCKDK, AKAP9, AKT2, ENSG00000159216, ENSG00000196096, TCERG1L, ENSG00000231856, MDS2, PAK4, AC022535.1, RHOC, ATP1A1-AS1, LOC105371430, CHST1, ENSG00000265028, ENSG00000273025, LINC00473,
SULF2, ENSG00000255050, EGLN3, DUSP7, GLUD1, ZBED1, CDK3, PDYN-AS1, TACC1, BICDL2, TENM3, GNAQ, SMAD7, CEP57, LOC105372558, AJ009632.2, LOC105370969, ENSG00000250602, EPCIP-AS1, APEH, ZNF321P, INPPL1, FABP3, FBRSL1, KCNJ8,
LOC122526780, CASQ1, SPINK9, TNFRSF1B, EIF4B, RN7SL105P, IHH, ENSG00000267472, NR5A2, LOC317727, UBE2Q2, ILF3, PMEPA1, SASS6, KIAA0753, ENSG00000229931, GGA3, DNAH1, ZCCHC24, UMODL1, SLC30A7, GTF2IRD1P1, PRRX2, ENSG00000260338, SVIL,
NOMO2, CHIT1, PSMG1, WNT3, BZW1, RBBP8NL, GNG8, HK1, MTA1-DT, AC128709.1, RIPOR2, ETV3, IGF2R, FAM174C, WDR86, ANKLE2, PPIH, ENSG00000230641, PDLIM7, CDK9, RCOR1, MARCHF9, ANTXR2, LMF1, PLAC9P1,
CTNNA2, RNU2-37P, TRIM8, TINAGL1, LAMC2, TPRX1, MXD4, TNFSF13, LMF2, ENSG00000259678, ASB2, ZIC4, ENSG00000224988, PARP1, HUNK, POPDC1-AS1, CEP95, PDIA2, AP000721.2, FXYD2, GMDS, RGS8, NFIC, TDRG1, PACSIN3,
AGO1, GNG4, PDGFA, AL121987.1, TSPAN9-IT1, RAPGEF5, MYO18A, KLHL5, PIP5KL1, SLC52A3, REEP2, LOC105379699, SLC6A8, ACBD3, ENSG00000229520, FGF11, EEA1, HMG20A, ERCC1, CXADR, FOXF1, PPP1R37, COL13A1, EPB41L1, NRBP2,
RNF44, ENSG00000272057, LINC02212, NOL7, MARCHF6, ITGA5, ENSG00000236480, SPNS3, ATP5MGP3, DRG1, FAM163A, MIR4739, SEMA4B, SERF2, PEG10, AC097478.3, TINCR, TCF3, IGSF22, SEC23A, SERPINI1, ENSG00000273674, ZHX3, LOC124904048, BRF2,
AP001160.3, SPAG6, ZSCAN31, FENDRR, AACS, EPS8L3, MIR1915HG, FAM167A, TMEM74B, PAMR1, NAA38, IL6, SNORD12C, EHD1, DRC11, ENSG00000276678, SIRT5, SCUBE3, AL359317.1, PMP22, APOBEC3B, SCRT1, ANKRD60, ZYX, KRTAP2-2,
ALS2CL, SPATA31E1, MIR4425, ATP12A, MGAT4B, KRTAP10-2, ATAD5, FOXN1, ACE, RNA5SP175, LINC02897, TMEM268, UNC93A, PPP1R12B, ITGB4, PRRT2, RAB1B, ENSG00000258376, AC012313.9, ZNF516-AS1, AC018653.1, FMNL1, DOP1B, IFFO1, ENSG00000217801,
TKTL1, LPAR2, RARA, CCDC33, SPTBN5, GSR, ZIC5, ENSG00000215838, LIAT1, TTYH3, GDPD2, ISCA2, MGC16275, LINC03235, USP34, RNA5SP393, KLRG1, ERN2, GATA2, HNRNPM, FBXO43, FSTL1, ENSG00000238290, APOC3, HDLBP,
BRI3, SMPD4, SEMA3F, NANS, SIGLEC15, SEMA6B, NAA50P2, CDC34, WWC1, LINC00261, TRIM46, SLC6A12, ITM2C, HDAC7, MYO1E, SUGP1, BCAM, FXYD3, HVCN1, MAFK, SHISA3, MYCBPAP, ZNF77, ODAD3, PLXDC1,
OLFM3, ITSN2, NUTF2, MIR23A, CATSPER4, PABPN1L, DYNLL1, HS1BP3, EPHA1, RBP1, SP3, ENSG00000237879, GATA3, ITPRIP, VPS37A, FZD10-AS1, AL035420.3, ACAD8, RDH10-AS1, ANOS1, NID2, DAPK2, GDF9, DBNDD1, MDFI,
LINC02981, FBXL20, EGR2, ZNF516-DT, FHL1, ACAN, KCNS1, FIGN, AC092118.2, NDST1, ENSG00000275613, ENSG00000283590, AL590133.1, PLEKHF1, FHIP2B, GLIS1, CCDC88B, SRRM3, ENSG00000279650, AL356859.1, HOMER3, TKFC, ENSG00000255568, SKOR1-AS1, TRADD,
MYO7B, KCNS3, DOK4, SYCE1L, FEV, AC003009.1, ENSG00000236751, NISCH, COQ8B, AC254629.1, GSPT1, KCNIP4, ATG10, GRINA, LATS2, STX18, FBXL15, ENSG00000202360, NFKBIZ, UNC13B, ENSG00000254010, PNKD, NME1-NME2, TBCCD1, EPN2,
GREP1, TMEM145, EARS2, ENSG00000273870, COA5, TRIM31, AC078846.1, ENSG00000253125, CFAP144, HEXA-AS1, MYCNOS, ENSG00000232202, RNF166, SCNN1A, AC005740.4, KLK11, SLC1A4, PKNOX2, ADGRA1, PNCK, SCAMP1-AS1, CNTROB, CEP131, PRR18, SEMA3G,
RDM1P5, LINC02889, AC073912.2, EVI5L, SLC37A2, UNC45B, IGF2BP3, CDK10, MAST4, TSPAN4, CYP2W1, OGFR-AS1, MTCL2, TRMT10A, SNAPC2, ACSL1, FANCA, UBA2, ILF3-DT, PROSER3, ZCWPW1, ENSG00000273270, ENSG00000226668, LMCD1, SLC12A9,
ENSG00000234476, RPS6KA1, RRP12, BLOC1S2, BMP7, LINC02361, GORAB-AS1, MIR3659HG, ENSG00000226200, DKFZP434A062, VWA5B1, ATP8A1, ENSG00000213999, CROCCP3, ENSG00000272139, PLD2, IGLV11-55, FAM3A, AGBL5-AS1, RRAS, TUBGCP2, CTNS, SIGLEC10, HSPB7, AL138885.2,
RNF20, PGS1, KNDC1, AC114401.1, AL512444.1, ERP44, ING2-DT, LINC00620, DEGS2, MPV17L2, STAU1, PLXNB2, LINC01777, NLRX1, NFIA, ST6GALNAC6, SLC66A3, NMNAT1, CNKSR1, IGLVV-58, ENSG00000279322, EPHB1, MYZAP, PRR27, CFAP65,
RASSF4, EXOC3L4, OVOL1-AS1, KAZALD1, CALML4, LINC02280, NMRK2, PYCARD-AS1, TNNI1, HSPA12B, AC010907.1, TRAPPC14, SLC25A15, LY6G6D, PDE9A, LARS1, APOBEC3F, AC145207.7, PRKCG, PGPEP1, AC064807.3, ZNF559-ZNF177, ENSG00000280168, SHLD2, TLK2,
ZNF687, ENSG00000230098, CDK6, PANK4, HEG1, ENSG00000274547, ANKRD36, OLFML2A, RN7SKP103, PPP5D1P, MMP24, GAS5, AC060234.3, ZNF219, RARG, UTP4, MIR200C, EIF3J, DENND1C, EIF3I, NFE2L2, NDUFA6, LOC107984827, GAS2L1, AMOTL2,
AC021549.1, ELK3, FBXO24, ENSG00000229162, SBNO1-AS1, NPY2R, ARHGAP8, DDN-AS1, CLEC18B, TMED5, KEAP1, ENSG00000170919, ENSG00000243016, ENSG00000262879, RAB3IL1, SNAP91, CLTA, AC100791.2, AVPR1B, MAP7D1, CMTR1, EMILIN3, MEX3A, NEUROD2, GCH1,
PHIP, TSNAX-DT, HBQ1, ENSG00000283251, LINC02751, AL022315.1, AC079305.1, TCF19, ATF2, NRXN2, AP1M1, RPL26, LAMTOR1, DUSP4, TIGIT, ENSG00000224311, ENSG00000227946, NRARP, ZNF468, SLC4A1AP, NR2F6, LCTL, ENSG00000229498, AC006538.1, SLIT3,
TMEM131L, SMIM32, LRRC3-DT, PVT1, RICTOR, S100PBP, CYTL1, ENSG00000253991, AL512306.3, MIR4512, ACTN1-DT, AL606537.1, LSG1, NTHL1, LOC117779438, COA6-AS1, TFE3, SLC39A4, CXCR4, LRRC43, ENSG00000259943, EGFR, ENSG00000267676, LINC03062, BICRAL,
CRYGN, RNY3, CCDC154, KCNT1, KIF21A, NUP37, TRPT1, RPL23, AKAP2, IL17C, TMEM185A, PSME4, TLE4, ENSG00000260870, SEMA4G, TRIP10, MINDY2-DT, RUNX1T1, NBEAL2, LOC105373974, IFI27, ENSG00000249406, RPL13P5, ARHGEF12, CDC25A,
CYTOR, CAP2, ADAMTS12, LRRC26, RHOBTB2-AS1, PFDN4P3, ACTN1, ENSG00000261442, TRIM3, CLOCK, APOBEC3H, ENSG00000255966, RHO, USP25, MTHFR, RNF152, LRRC8E, AL133240.1, PLEC, AC013451.2, CSNK1E, KCNK5, COXFA4, IL6-AS1, UNC79,
PNMA3, GRAP2, DNAJA2-DT, SOCS5, CIROZ, ALDH1A3-AS1, LOC283299, ENSG00000270504, SLC25A22, RABEPK, HNF1A-AS1, ENSG00000258691, TBC1D1, WDR45B, ETV4, CAPN1-AS1, ALDH1L1, CACNB1, LHFPL5, ASB18, ENSG00000064489, ENSG00000255054, MIR1470, CRELD2, ENSG00000261437,
C2, MRPS5, MICAL2, UBE3C, MUL1, MIR3621, HAPLN1, CLDN5, PCGF1, PLEKHA2, ENSG00000158747, SHF, CCND1, AC009055.2, PRLHR, LAMB1, NORAD, POLE, DNAH3, HDAC5, PATJ, MORN2, KCNQ1, IGLV1-44, CLCN2,
TNS2-AS1, USP7, GATAD2A, CPD, ZNF562, KIF13A, MIR4432HG, ENSG00000267519, VPS37D, WDR89, TDH-AS1, CNOT12, KLHL20, MIR126, TSNARE1, ST3GAL2, ZNF574, ENSG00000259685, PEPD, DENND2B, RNASEK, AC080011.1, ARHGEF4-AS1, AC116025.2, FEM1A,
RAB43, CXXC5, GABBR2, DUSP26, SYT3, NUDT11, ENSG00000259171, POLR3D, WDR81, ATXN1L, ALAD, MIR593, ARHGDIG, MTMR14, FRAS1, EIF4E1B, MIR338, SP6, C11orf96, CENPT, LOC107984948, GNL1, NLRP6, PHRF1, MICALL1,
DPY19L1, GRIFIN, TAMALIN, PRKAA1, ADCY6, ZC3H12A, ENSG00000226756, ZNF616, KIF3A, C1RL, MIR6821, MED6, LRRC52, AOPEP, PTPN4, LY6H, CCDC24, TYK2, TECPR2, D21S2088E, PMS2CL, ZNF813, SMIM24, SRGAP2B, PEX6,
BAHCC1, GCN1, ENSG00000279886, ENSG00000255075, HERC6, APPBP2, DALRD3, IGSF9, SFXN3, ENSG00000259374, TLCD3B, BHLHE40, DEUP1, LOC124905134, SH3BP2, MLLT1, TAFA5, AP001005.3, AC002368.1, OSTM1, CIP2A, IGFBP5, LOC100128093, FOXL1, TBC1D8,
CUZD1, PPP1R16A, AKT1, LYPLA1, HMX3, ATRN, ENSG00000267287, ENSG00000159247, ADGRB2, ANKRD50, Z82214.1, SP5, AP000757.2, ZNF684, USP49, AUTS2, PLLP, TEN1-CDK3, LOC105372165, KLK1, AL360012.1, TRIML2, ENSG00000255104, SMIM45, EGFL7,
MTSS2, ENSG00000250622, ENSG00000279593, PLXND1, DIPK1B, AC136475.2, CIBAR2, KCNC4, MIR429, MIR4710, ESR2, TSPOAP1, MDM4, LMNA, ACAP3, PADI2, ENSG00000235510, ZNF821, AC019294.3, AC105275.1, FAM215A, IMPG1, RFNG, UNC13D, LYPD6,
AC008667.4, FSCN1, DST, ENSG00000256742, ADORA2A, STMN3, AC106795.2, ST6GAL1, HDGF, DIPK1C, LTBP3, TAFA5-AS1, MLXIP, KCNB2, COL16A1, MTG1, ATP8B2, POU3F1, TLE1-DT, IFNL4P1, VIPR1, USP34-DT, CPNE2, IDH1-AS1, GSTM2,
ENSG00000227486, MIR6726, MAFF, GCNT2, R3HDM2-DT, RPH3A, NR2E3, AC020922.3, ENSG00000255292, NOVA1, ANTXRL, ABLIM2, CDIPT, SLC25A42, CORO1B, CELSR3, AC073046.1, LOC124900372, NACAD, TRMT13, ENSG00000280287, CRTAC1, PROX1-AS1, UBQLN4, NIPA1,
PDE6B, SARDH, LINC01391, RNU6-826P, KCNAB2, SLC25A12, LRP1-AS, C2CD2L, CLPB, IQSEC1, PRKACB, GRAMD4, COXFA4L3, STX4, ZDHHC14, MCPH1-DT, TTBK2, ENSG00000260565, KATNB1, EBAG9, CEROX1, RNU12, GFI1B, ZNF180, ENSG00000280233,
TMEM184B, KIF9, TMEM260, AC009495.3, JAZF1, PDGFRB, TACR1-AS1, TRBJ2-2, CHID1, EMC1-AS1, ADGRD2, WEE2-AS1, ASPHD2, ABCC6, MED15, TBCK, MAPT, CIZ1, ENSG00000142539, RPL12P23, VIRMA, AVP, NMUR1, PELI3, ENSG00000253669,
PTEN, ENSG00000163602, DAG1, COCH, TOX-DT, CEP170, LRRC75A, CORO2A, PTCH1, NFASC, CLMB, ENSG00000226938, AL844908.2, DTX1, KDM2B, FHL3, PRKRA, GSDME, AC051619.6, CPLX1, SQSTM1, SYNJ1, CSNK1A1, ZNF384, FXR1,
USP33, ITPR2, PLA2G4D, ZNF653, OR5H5P, MIR4715, RAB6B, PER2, CPT1C, CASC2, ENSG00000267129, RUBCNL, CRK, LEMD1-DT, INAVA, ENSG00000233673, PIGQ, UBE2I-AS1, SHPK, STK32A, HOXA-AS3, TMEM238L, MMP25, DDX51, ATP6V0A4,
PRMT1, AC108448.1, UBALD2, MIR6863, INHA, USP12, RDX, CUX1, CGN, WDR6, S100A1, VAMP3, CORO1C, ENSG00000254791, RPL23A, MPP1, ENSG00000267322, DLGAP4, COPRS, APBA2, RXRB, CERS2, PRRT4, SLC46A1, GFRA2,
LRRD1, ENSG00000251322, MAPK10, SLC16A3, ENSG00000260342, GNAS, FLNC, MIR4326, PRKAG2, ADARB2, SULT1C2, CCDC60, LINC02746, ENSG00000273049, AL356218.1, GPIHBP1, NTRK2, LGR6, TZMP1, ASB1, MYEF2, LOC101929270, GPT, PANX2, SAMD4A,
SLC46A2, CAPN2, IL2RB, IRAK1, PLEKHH1, ENSG00000133961, PHLPP1, LZTFL1, STX16-NPEPL1, PDK2, S100A2, NOL12, KLF13, OPLAH, NFYB, IRF2BP1, APCDD1L-DT, FAR2P3, ENSG00000250039, HELZ2, RAC2, DDAH2, ARHGAP45, C1QL4, CSPP1,
ZNF710, ENSG00000250756, NEFM, NEUROG3, NECTIN1, ZBTB47, PTMS, PLD3, DGAT1, CIB2, PPP2R3A, AL109811.4, SNCAIP, DOT1L, ANKRD13A, SMOC1, EXTL2, PUF60, SERTAD2, SCX, SLC4A11, FLJ30679, DPY19L2, SLC4A3, AC005342.1,
CAMKK1, MCPH1, ARHGEF2, LTBP4, AL355803.1, SLC12A8, ZSCAN12, INPP5F, ANXA11, AC120498.8, RPRM, FARP1, AC009118.2, SFTPB, LINC02043, HS6ST3, ENSG00000270872, ARC, LOC105372253, MXI1, PRPF6, CINP, DDX5, ENSG00000238224, KCNH8,
PTGES2-DT, AVPR1B-DT, BLOC1S6, NDUFS7, LSP1, SNX7, MAP4K2, ELAVL1, AC138466.1, APBB2, PIEZO1, NR1H3, TKT, NAP1L4, GPR162, ENSG00000213981, TBPL1, AL357127.1, OGFRL1, TRIP6, CHCHD10, CELSR1, SERBP1, MTSS1, PRMT8,
RNU6-1105P, RNU1-38P, CCDC33-AS1, GTF2IRD1, FADD, SNAP29, LDLRAD2, CISTR, KCNQ2, ZNF354C, CFD, PDE4C, ENSG00000257402, C9orf47, ZNF638, RABEP1, MIR3664, GOLGA5, CNN1, FADS3, LINC01780, ELOA-AS1, DTWD2, MIR4449, NXN,
SDR39U1, TBL1X, ASXL1, SCUBE1, FGF12, JAKMIP2, TMEM121, ADSS1, SSBP2, CFAP52, KCP, ANXA2R-AS1, ENSG00000225931, RNA5SP174, AL163974.1, MLLT3, MIR345, CHAD, ENSG00000273484, ADGRA3, PYGO2, CD63-AS1, AC084864.1, ECM1, RABL6,
ENSG00000248740, PSMB10, ZNF282, OBSL1, DLGAP3, XKR9, AL031600.3, GPCPD1, ENSG00000188365, GIPC3, LINC03053, BRME1, HES4, AKAP19, BRF1, KRT17, SMIM29, MX1, ANG, MAPK13, Y_RNA, RNU4-2, HIVEP2, ENSG00000271538, SAT2,
ENSG00000267278, ENSG00000240338, CCN2, CYGB, UNC5D, CFAP46, PSMD6, CCDC85C, RREB1, C1orf94, TFRC, ECEL1P2, LINC01639, HM13-AS1, FBXO33, PCDHGC4, MYBPH, PIGS, VIPR2, RGPD8, POLR2J2-UPK3BL1, MAPK4, SELENOM, Metazoa_SRP, HMGXB3,
ATF4, ENSG00000257953, LINC00112, LOC124900324, BGN, LIN37, ZBTB40, CXCL12, SLC12A4, FBXL8, SUGP2, LY6S-AS1, TBC1D24, CALY, AC100791.3, LSP1P4, ZNF22-AS1, FAT1, LRRC32, MFGE8, TRBJ1-4, RPS6KA2, SSPN, CELF6, UBFD1,
ENSG00000233850, CIC, ATP5PD, AC005288.1, MTCH1, AC120024.1, ZBTB7A, KIAA0930, EEF1D, CBX4, PITPNM2, TMEM186, PRDM5, DNM1, PSTPIP1, FLAD1, ZCCHC2, PPP4R4, STOML3, AL392083.1, AC002101.1, FZD5, ENSG00000225216, EPHA2, MAPK8IP1,
HAGH, FRY, DCAF4, ENSG00000277830, LINC01833, RRBP1, AC004080.2, AMFR, GREB1, FAM131A, TMEM271, BFSP1, RAD52, AC004233.3, SGK3, RASIP1, ZNF69, IER5L, LINC02762, ANO4, TCAP, KANK4, UQCRC2, FRMPD4, TNS1,
KCNQ3, GCGR, RPL19, MIR1302-3, CDK4, GFPT2, ARHGEF15, USP39, NDUFB1, IRGQ, SLC2A4RG, ENSG00000257433, CRIPTO, TGIF2-RAB5IF, ENSG00000227195, ENSG00000278050, CCDC92B, RNU6-2, CTSA, LOC124906892, LINC01451, MTMR9LP, AC006058.3, ENSG00000258870, ZBTB4,
SOX1-OT, NRP2, HMG20B, ACTRT2, CDKN1C, COQ5, UTP14A, ADORA2B, B3GNT5, DCP1B, BNC2, DIS3L2, TNC, BAP1, ENSG00000218586, ENSG00000225401, BCOR, BAHD1, ENSG00000279114, FOXO1, ANKRD13B, PIWIL3, LRRC49, UBR7, ENSG00000271443,
SATB2-AS1, SNAPC5, AC132938.1, MYRF, B3GNT4, PON2, SLC16A8, HOMEZ, GPM6B, RPH3AL-AS1, RAD51D, SPPL2A, GPR39, AC131235.3, YARS1, DANT2, GRM4, ENSG00000278180, COL27A1, ENSG00000237784, ZAN, AL163953.1, LINC01623, TBC1D8B, VARS2,
SMPD4BP, RPRD1B, SRP14-DT, CPAMD8, PLXNB1, BORCS8, ADAMTS1, PXN, FGF9, TNK1, PXDN, B3GAT1, MICB, SSUH2, HMCN2, STC2, ZNF28, IGF2-AS, CDR2, MSL1, IL3, MEF2C, ENSG00000223669, TNFRSF14, PHACTR2,
LOC124901165, ENSG00000250174, LOC105370532, IGF2, ARHGAP12, STAT5A, RASA2, ZNF423, RAPGEFL1, HESX1, EPB41L4A, AC099811.5, TPBG, PGLS-DT, ACSL3, ZBTB37, DOCK9, STARD10, C6orf136, UBOX5-AS1, AL021878.2, PRCD, NOS3, TRAF4, PRICKLE3,
ORMDL3, PTGIR, LBR, ADCYAP1R1, LRATD2, LILRB2, NFKBIB, SAMD11, CHD1, EPS8L1, SLC45A4, KRT18, CTCFL, DDI2, GAS2L2, CCDC124, SYNE1, SFTA3, LNCATV, CCDC169, CDCP2, L3MBTL2, KRT17P3, SDCCAG8, NHERF4,
POLM, CR2, ENSG00000181222, SYNJ2, PKP4, ENSG00000279905, ENSG00000256276, BRWD1, ADD2, OVOS2P, GS1-24F4.2, ALG10, ENSG00000279704, LOC124907890, RILPL1, TMEM59L, BIRC5, STK24, DYSF, TCTN1, ALYREF, PENK, ENSG00000236710, OLFML3, ZNFX1,
CDK2AP1, ENSG00000256969, MIR656, COL9A2, RAPH1, AC010768.4, IL11, ALKBH1, PANK2, IRF5, AL356488.2, RALGDS, FBXW5, CDC42EP4, ENSG00000227959, IGLL1, TMC8, BMP8B, EXD3, ACVRL1, ENSG00000279933, INO80E, FNDC10, SIPA1, ENSG00000258048,
SF3A3, CDH22, SEMA5A, RPLP0P3, DYNC1LI2, RING1, ENSG00000267737, CYRIB, KRT19, DOCK7-DT, SNORA26, DYRK1B, IMPDH1, GLIPR2, DIS3L2P1, ZMIZ1, NPNT, PRR29, TRBJ2-1, AC005828.5, ARHGEF19, L34079.2, AC108673.2, BCAR3, ROBO3,
MUC4, INSC, ZMPSTE24, GOLM1, PSMA5, IFT122, ZNF639, SPATA32, ANK1, EFEMP2, STX17, FBRS, TP53BP1, NSMF, BEND6, MUC12, RHOQ, APLP2, NME3, RN7SL326P, SPTB, PDZD2, SLC25A29, AC010198.1, ENSG00000278144,
MTCL1, SFXN5, KSR1, ENSG00000233613, AC142472.1, FAAP20, SPEG, COL5A1, SVOP, TRIM44, RNF183, FZR1, GUSB, MAN1C1, HERPUD1, UNC50, BCL6, SEPTIN1, TXNL4A, SPIRE1, CLEC18C, NUP62, ENSG00000237436, HOOK2, RMP24,
MAD2L1BP, ZNF436, TANGO2, SPIN1, ENSG00000278324, FAM41C, PHLDA3, ITPR3, AHCTF1, USP7-AS1, HLA-DQA1, ENSG00000255432, MROH7, EEIG1, SDK1, AL132711.1, ENSG00000229582, ENSG00000232354, HR, LEMD1, ZNF701, RNF31, HOMER2, PLAAT5, CDKN2AIP,
SSBP1, TTC36-AS1, MYLK, MIR4435-2HG, RTL8A, STX18-AS1, CLIC4, UBAP1, ADCY4, HEXIM2-AS2, PCBP4, BTBD3, ENSG00000235214, FCHSD1, AC009126.1, STON1, ALKAL2, AL392046.1, VEPH1, FIBCD1, AC239868.3, PRSS48, USP20, HTR5A, RAPGEF3,
LOC100420114, ENSG00000264443, DUSP14, LINC01089, PDGFB, LOC124901405, THBS3, MARCHF4, TGFBR3, HOXD11, ATG16L1, YPEL5, MIR1250, SF3A2, SOCS1, ENSG00000260148, MIR320A, NHSL1, PARP6, NTMT2, TBATA, ATP5F1D, KANK2, PHF1, AL121988.1,
AQP12A, ENSG00000249996, ENSG00000237074, LOC105370792, ESRP1, AC012313.7, FAM78B, WNT9B, TTF2, ENSG00000249572, AC091182.2, LOC401442, ENSG00000270612, TUBA1B, RAB14, ENSG00000258017, FBXL19, AP004550.1, AP3B2, TMEM105, ADARB1, ZNF528, NHERF1, PROX2, PAK2,
DEXI, TRIM47, HDAC6, SNX1, AC125807.2, FALEC, ARAP1, TBC1D26, GLI3, AL121578.3, PTK7, MIR6815, KIAA2012, KITLG, KLHL18, ENSG00000254855, ZDHHC8, VAX2, WDR43, AC009093.2, KHNYN, TBC1D5, POLR2H, ARHGAP27P1-BPTFP1-KPNA2P3, APOLD1,
MAU2, ACOT6, FGFR3, PSMA7, OTP, TAF4, CSRNP1, ENSG00000201628, H1-9P, SET, WDR82, ENSG00000227110, CDC42EP3, LAMTOR5-AS1, USP30, DRGX, TMA16, HOTAIR, AL590644.1, PXMP2, POLR1A, SALL4, HBP1, FLYWCH1-AS1, DNMBP,
XKR4, TUBB4A, CHMP2A, LPGAT1, AC139493.2, RAC3, PIM3, ENSG00000186301, RBFOX2, KCNS2, PDE8A, ISG15, JAG2, MCRIP2, AMIGO2, LOC101928796, GGACT, SEMA3B, Z93241.1, CYS1, ENSG00000225746, MGLL, MBD6, LPCAT4, SOWAHA,
RN7SL615P, BRD1, FAM99B, USP11, PRKX, CIMIP2A, PCDHGC3, ANO7, TPRA1, LOC107987282, FGFRL1, PYCR1, EIF2B5, SIRT2, CD247, SCMH1, MIR6842, KLF10, CT62, KCNN1, CALM3, NAP1L1, ANKK1, KDELR3, GNA15,
ANKZF1, MGST1, GOLGA8B, ENSG00000237864, ENSG00000214265, ZNF865, ENSG00000253698, CORO7-PAM16, AP002807.1, LTC4S, ARHGAP27, YAF2, RNY4P10, ENSG00000223791, STIMATE-MUSTN1, MAST3, EXD2, ST8SIA5, MROH6, GDF10, CNTFR, SEC23A-AS1, RPS4Y1P1, AHDC1, ENSG00000266120,
MAP3K11, WNT4, IDH1, SPACA6, EGFLAM-AS5, SLC25A45, SPATA24, DCUN1D4, S100A10, VPS13A, TTC7A, SCLY, COL20A1, BACE1, AC009133.2, AL050403.2, ARHGAP23, RLF, ENSG00000176654, SPOP, GAP43, ZBTB21, LIF-AS1, SCMH1-DT, IRF9,
ENSG00000269151, FAM237A, ACOT13, COL1A1, PTK6, ZHX1-C8orf76, KRTDAP, JOSD1, MED14, BOP1, TEAD4, PNN, LINC01300, TMEM201, OSBPL9, GEMIN8, CACNA1S, TNFRSF18, BCAR1, FIS1, GNAI2, HTR6, GSTP1, TRPM7, ASPG,
HMCES, DIXDC1, CRLF1, ALDH1L1-AS2, CD248, GTPBP1, ENSG00000228477, AC108002.1, MRPL55, WSCD1, LINC02730, LINC01549, PIK3R3, ZC3H18, PTPN2, TFDP2, MTUS2, SSBP3, CARHSP1-DT, VDAC3, ENSG00000282912, ENSG00000253603, LINC01703, APH1A, PGM2,
GRHL3, RELL1, DPEP1, TNRC6B, ZGLP1, AP003559.1, ENSG00000243501, ADCYAP1, GRM6, ENSG00000182621, LOXL3, PRMT7, MARK3, NRG1, QRFP, AC005785.1, PAFAH2, MLST8, MRPL24, NCOA2, HDAC10, GYG2, TMED3, NKAIN4, FAM86KP,
TLCD3A, ARHGEF16, INTS11, SLC33A2, ELF5, TIMM8B, LURAP1, CDK16, MTA3, TBX4, THTPA, SLC25A18, COIL, MCOLN2, TMX1, ATOSBP1, STPG1, TSSK3, ENSG00000269172, TPO, TMEM132D, IL17REL, ADGRB3, WWTR1, ENSG00000204791,
AC135048.3, USP16, TCEA2, MSMP, CD63, ZNF160, EXOG, HNRNPA2B1, REST, NR2F1-AS1, PEAR1, OSR2, FBXO17, ENSG00000215067, ZNF106, CBR3-AS1, PALM, CHKA, IQSEC2, MIR3195, ENSG00000149557, GBX2, BACC1, CFAP221, TEX26-AS1,
AC092807.2, DGUOK-AS1, RUVBL1-AS1, RALB, SNRPN, DOC2A, TTLL12, AGR2, SMPD2, CHRNA4, AC105345.1, ENSG00000224418, ITPRIPL2, CYP26A1, WDR11, JPH1, CARS1, NUDT16-DT, ANKS1B, ENSG00000235501, ENSG00000245552, ACP7, PCOLCE, TSPAN3, ENSG00000260469,
TMEM130, CABIN1, SMTNL1, SHANK2, TTI1, EHMT2, DPF3, ENSG00000228175, IGLV3-32, ATP2A1, SCARNA17, SPRY1, ENSG00000266473, AC097478.2, C20orf144, RITA1, LYPD2, SKA3, MACF1, SMAD6, LINC00339, UNKL-AS1, MMP2, SLC16A7, EEFSEC,
NIPAL3, GGA1, TPM2, JAK3, RXRA, POLK, LZIC, AL354892.1, HAUS8, AC068473.5, SLC7A10, ENSG00000225511, HNRNPL, RPL6P4, MORN3, ENSG00000226912, MYO1B, IFT38, ZFHX2, MEIS3, BCL9L, NFYC, SEZ6L2, TMEM151B, PPP1R1B,
NEAT1, DNAJB11, TTYH1, USP44, TMEM259, SYCN, YTHDF2, IER2, ENSG00000250424, ADD3-AS1, WNK4, PRSS22, CAMK2N1, CD109, PARD3B, MIR6846, MAOA, CRIP2, ENO3, FKBP2, NUDT12, LINC00869, CHMP7, SDF4, PARK7,
PARP3, ENSG00000279935, ABCC3, CDKN2B-AS1, ENSG00000231827, AL928654.2, AL450992.1, FBN3, PXN-AS1, LOC105371712, PRNT, CERCAM, RFX1, AC130371.2, TPD52L1, PRR29-AS1, MIDEAS, CFAP20DC, WNT3A, MUC5B, HYAL2, SLC2A10, RHBDL3, RGS9BP, CBX8,
CCDC3, BIN3, PAX6, TRA2A, DOCK8, STEAP1, KRT85, FJX1, ATP1A3, CD59, ENSG00000277013, TOX2, AC005614.1, ENSG00000250343, MIR7-3, AC009088.3, GRB10, SLC29A1, C17orf114, SMIM7, MPZ, PLXNC1, DMTN, THOC7, MIOS,
VILL, GFI1, METTL6, NKD2, GDF15, CKM, CHODL, TPBGL, ENSG00000259655, AC135050.3, TIGD4, KLF4, FAM20B, ACTG1, WDFY3-AS2, NDRG4, ACAP1, ECHDC2, STAB1, MSRA, AK9, SLC35A1, INSM1, ZFYVE19, FERRY3,
HOXC13, ENSG00000279412, EPC1, SLC60A1, ENSG00000261595, UQCC5, KCNB1, SERPINB8, LRRC4B, DUTP3, H4C13, PCCA, ANKFY1, ZSWIM5, TRMO, LIMK2, AC019257.2, SGCE, SLC22A20P, LSR, DOCK2, PKD1P4, GAS7, MIR200CHG, RPS21-DT,
MED24, ADAMTS7P3, PHF23, AL136307.1, CROCC, IFITM5, KHDC1, RYR1, TRAPPC12, ZNF608, NR3C2, SMPD1, TPM3, NINL, VSIG10, ENSG00000228201, AC099552.3, GPR37L1, EBNA1BP2, PARP8, AL117379.1, TTC39A, ENSG00000261071, PNPO, ENSG00000248278,
ST8SIA1, PGM3, LMO7-AS1, ENSG00000230438, KHSRP, ENSG00000131152, PPP2R1B, CLDN3, MOGAT1, SMIM10L2A, ENSG00000255145, WDR55, AC011676.4, PFKM, BBC3, LINC00484, PTPRN, ING1, TMEM63A, ABL2, SNAPC4, RIIAD1, ERBB3, SCRN2, BSCL2,
ZNF319, SHBG, SHOX2, EBI3, WAC, ABHD16A, CREM, LOC400748, PLEKHG2, PRR7, ENSG00000224318, LOXL1-AS1, LSM14B, TMEM144, CTNND2, ENSG00000235790, HSD17B8, LPCAT1, TM4SF4, PLEKHM1, MSI2-AS1, GRAMD1A, VRK3, RPL5, TRIO,
ZNF467, KIF5C, RCOR2, ZNF146, SNX8, SSTR3, ENSG00000259475, LOC107985020, CFAP100, CD8B, PKD1, ARHGEF10L, ENSG00000250385, NDUFS8, LDHD, SERPING1, TMEM50B, AP1G1, MAPK12, TTLL3, ENSG00000267530, FAM76B, ENSG00000235333, ENSG00000236208, TAFA2,
MROH1, PTENP1-AS, OBI1-AS1, PM20D2, IER3, TSNAX-DISC1, CALM1, ETV6, NDRG2, SMIM14, LOC101928782, MRPL28, CLU, LIF, OGFR, ATP11A, FBXO34, HOXA4, ESPL1, SH2D3A, C8G, WNT5B, NOP56, MPDU1, ENSG00000223349,
WWTR1-AS1, H4C11, KDM2A, PACSIN1, DAAM1, MIR210, ENSG00000271576, LOC105372753, WNT5A, CYMP, ENSG00000276530, AC002401.1, PKNOX2-DT, GCOM1, ENSG00000250770, CALML5, GRSF1, THBS3-AS1, LIN54, MIR6762, SLC25A25, LMLN, TNRC18, LHX9, GPC1,
CCDC38, ENSG00000280744, ENSG00000272888, COL6A1, CAPN1, SLC16A5, CCND3, LTBR, GNE, ITPK1, ZNF398, ENOSF1, RSPH14, ENSG00000283511, ULK4, FCN3, PRR3, ENSG00000278200, TBC1D10C, HIP1, VWA5B2, ENSG00000273189, AL031848.1, MIR202HG, INTS14,
TNNC2, SOBP, SNHG33, ENSG00000265794, KLK5, NFATC4, MRPL34, ACSS2, ABCA5, AL354813.1, ENSG00000281348, RBM14-RBM4, TMEM150C, LMX1B-DT, TFAM, SMTN, CRABP1, GPC4, RAP1GAP, HMGB1, 5S_rRNA, ENSG00000204121, TRMT61A, GPS1, SNX21,
MIR4470, ZBTB11, ARHGAP24, MIR5680, AXIN2, ENSG00000224671, SHROOM2, ENSG00000256164, ZC3H4, LOC101927793, ATP6V1B1, GGT1, TUBA4A, ROR2, ENSG00000262304, ENSG00000241622, C1QTNF6, MRGPRF, KMT2C, RASGEF1A, PACS2, SYTL1, LRIG2-DT, JADE2, NR0B1,
RRS1, PKM, ARHGEF40, TTC39C, PARPBP, CACNG5, LCN12, STX16, AC113608.2, PPCDC, KRT15, ENSG00000279283, DDIT4-AS1, EXOC3, GIPC1, LOC124903750, AL022322.1, INMT, CCNE1, VPS9D1, RPS6KA4, CRX, FBXW4, LLPH, CA11,
FAM181B, MYL3, LINC02596, DENND1A, HIPK1, ITGB1, BCL9, LYPD1, AC079313.2, FHOD1, DENND11, TMEM216, PRKAR2B, JPH4, TMEM120B, STOX1, ATG9A, LONRF1, LRRC8A, MGAT1, CAPS2, C1orf159, ENSG00000270842, ASTN2, PARVB,
GATA4, RECQL5, RPLP0, ZBTB17, PIEZO1-AS1, MRPL57, PITX1, FLYWCH1, ENSG00000229539, AFAP1L2, WDR11-DT, ABCA4, B9D1, NKX3-1, PRKCQ-AS1, SMTNL2, MIR548AU, MBTD1, ADAMTSL2, HNF1B, BTBD6, ASIC3, CXXC1, IL17RC, BAMBI,
SALL2, RNF220, UNC93B5, EWSR1, GALNT18, DBI, GPR156, ZRANB2-DT, PHF7, SPIN3, ENSG00000214369, PRKCE, AP5B1, AKNA, ITGA8, SP7, SCYL3, PNMA2, FOXO3, IQCH-AS1, ENSG00000224448, ARRDC1, MIDN, AC005920.1, SLC27A5,
FAHD1, SNAP23, PSMC2, UBXN6, SLC44A1, TRAF2, IGLV7-46, PALS1, RPS3A, LOC124903852, INSYN1, RNASET2, AKIRIN1, AL691459.1, AC015819.1, ENSG00000279619, SKIC2, RPL9, TRAK1, BRCA1, ENSG00000232406, ME2, AC006511.4, AC100788.1, IRS2,
AC006483.2, PAPLN, HSPA5, MEIS2, KIRREL1, MECR, BAZ1B, METTL3, ENSG00000261202, NXPH4, AC145207.2, PSD2, AURKAIP1, NTNG2, STARD3, HS6ST1, ARPC4, ACTR1B, HSPA12A-AS1, ENSG00000225513, SYNRG, CABCOCO1, ENSG00000253535, SNX25, LINC00926,
CIT, ZFHX3, NHSL3, AKAP8, ENSG00000223398, LINC02253, SMG1P3, PIK3CD, KTN1-AS1, HNRNPA0, SAPCD2, NAB1, SIAE, FAXC, MYBL1, MLXIPL, LAMB2, ADAM20P1, NRXN1, ELOVL1, ZBTB11-AS1, ENSG00000282836, TPT1, MIR4277, LINC02688,
FTH1, CPNE7, ARL4C, MIR1286, LOC100129434, NRG2, ENSG00000278860, FCHO1, CRYBA2, SUPT20H, AC091179.1, LRRC23, RBPMS, MIR149, GHRLOS, MEF2D, ENSG00000260836, COL2A1, LSMEM2, AP001453.2, STMN1, MICOS10-DT, MEGF8, IST1, ACOT11,
LZTS3, IFRD1, NAA80, CMIP, AL450344.3, CCN1, KCNQ1-AS1, RPS18, SOD2, CPA1, AC109462.3, SLC6A4, ENSG00000236200, DMRT2, TRMT1, RNA5SP257, SMG5, AC051619.4, PTPN7, ZER1, MIR4252, G3BP1, HIVEP1, TCP11L2, BID,
ING2, MCAM, ENSG00000264920, ABHD12, TNFSF13B, ENSG00000272894, AC007686.3, RUFY3, SYT12, METRNL, LIN7A, ENSG00000234695, AMH, MMRN2, ABCB8, CATSPERG, EPSTI1, AC064801.1, ITGB5, ADAMTSL4, TMEM234, LRRC47, DCLK2, EIF4A1, LOC105378482,
NRP1, TNK2, ENSG00000234261, LINC03078, ILF2, ENSG00000213160, SIAH2, PIKFYVE, AC026202.2, STK11, AC092811.1, SEPTIN4, PTCHD1, RUFY4, RAB11FIP5, ZNF721, CILP, RNVU1-15, KRTAP12-5P, ZNF565, MIR5787, NAPA, COBL, EEPD1, AC141002.1,
SRSF11, ATP2A1-AS1, DCPH1, HRCT1, MORF4L1, CDK5R2, NDUFAF1, SFRP5, PROX1, MAP2K7, AGPS, MYBBP1A, MAMDC4, DLGAP4-AS1, DYNLL2-DT, ELFN2, ENSG00000238164, BCL3, SUCO, GSE1, EIF3B, MIR7106, BAD, ITIH1, SSBP4,
ENSG00000230695, LOC102724159, CNN3, ATP6V1G2, AC018761.3, ORC2, ENSG00000251624, GRPEL2, IFNGR2, HRK, MIR96, HYCC2, EHMT1, LINC01143, PDE2A, MTERF1, PGP, HDAC1, DSG2, TSLIG3C, ARPC4-TTLL3, EFHC2, LAMA5, LFNG, ENSG00000254635,
ENSG00000229299, AC022007.1, ENSG00000265008, CEBPA-DT, DNMT3L, TMEM92, SAMD14, OGFOD1, HSD3B7, SLC6A9, RASD2, AC091045.1, XPO1, GSG1L, NRSN2, LINC02971, LINC02729, SIDT1, PTPRN2, CYB561, TLNRD1, SSH3, EPHX1, CELF4, P3H2-AS1,
KDF1, ZNF711, CAMTA2, PDCD6IPP2, SLC39A3, ENSG00000256717, YRDC, MANBAL, AC105206.1, ATXN2L, FUT9, HAUS7, KRTAP10-10, RPS27L, PNRC1-DT, STKLD1, PCBP1-AS1, PCDH9, XRCC2, TFF3, CAPS, TBX15, ANKRD28, ENSG00000267986, SYDE2,
ANKRD11, SLC24A1, KDM6A, NCAM1-AS2, TRPV4, CLDND2, MYH9, DSTN, LAMP1, NOTUM, WNK2, ZNF532, CLUH, WDR90, MIR181B2, EIF3K, MMP23B, MIR142HG, EXOSC4, ZNF436-AS1, SERINC4, UQCRQ, MIR4270, AHSA2P, WASL,
RHOF, APOBEC3D, POPDC1, CD24, AC021739.2, IGFL4, PHF21B, AC127521.1, SLC67A1, PSORS1C2, CTIF, NHLRC4, STUB1, AC020934.2, SLC22A17, PCDH1, ENSG00000272562, AC016737.2, GRAMD1B, TSC22D4, HIRIP3, GLS2, ENSG00000278451, SENP7, MALAT1,
UBE2E3, TCL1B, LINC02029, LOC100131496, MYL6, AJ239328.1, GABRB3, PTOV1-AS1, EVX1, NSD1, ENSG00000244627, ENSG00000259409, ENSG00000233806, USP47, MAGEC1, SAP25, RNU6-859P, RIPK4, AP000894.3, KAT2B, PFKFB4, RN7SKP92, AC011445.1, AANAT, CLEC4D,
RNF111, SSR4P1, IL1R1, AP000345.2, LSM3, SPART, DOHH, AP001469.1, ENSG00000253234, UPK1A, PRSS51, YWHAQ, NHS, SERPINH1, LINC02980, MIR4281, FNDC11, TMEM72, ARMH3, TNFAIP8, TNIP1, WDFY4, VANGL1, SS18, NCAM1,
TBX6, TRPC3, NCAPG2, KIF12, LNC-LBCS, TEDC2-AS1, CCDC106, OVOL3, TGFBRAP1, AC134682.1, CP, AC011445.2, HDAC2, TIPIN, CA14, CLIC3, MYOZ3, ENSG00000272969, ENSG00000120709, MIR7843, HSPA5-DT, MAP4K5, NYAP1, ENSG00000267147, AC097372.1,
HSPG2, PCBP3, RNA5SP463, ANP32A, FBXO48, RER1, KLK13, MYBPC2, SLC26A9, GPD2, SLC9A8, ENSG00000232298, PODXL, DPH7, OSBPL3, MVD, AP001476.1, CDC42EP1, B3GALT5, LIN28B, DOC2B, ENSG00000279811, LDB1, CLCF1, HYAL1,
KLK6, PTP4A3, ING4, LINC01101, AC005901.1, MTA1, RAB10, PTH1R, FBXO41, FAM161A, NAA40, CACNA1A, NEURL2, KLHDC7A, AC016876.3, ANKRD16, TMEM150A, DLEU2, CTPS2, LINC01697, CHST6, ENSG00000225870, NKAIN3, MOB3A, SHISA5,
LMO4, CCDC9B, RPL26L1, ZBTB12, ADAMTS10, ENSG00000236008, PTP4A2, DPP7, TRPM4, DANCR, ENSG00000281571, NANOS3, RNA5SP207, FOXN3, LINC00467, COX6CP18, ZNF141, SLC7A9, ENSG00000152926, TENT5A, FHAD1, SDSL, GALC, SOCS2-AS1, CLSTN3,
DLG1, MIR6080, LRP3, PNMA8B, ARHGEF9, CHKB, VPS28, METTL1, ENSG00000279409, RTBDN, TMC6, ENSG00000275515, P4HB, CHN1, SLC4A2, AC011498.2, MAP3K10, AC044839.3, AATF, ENSG00000175170, PMS2P3, USP15, AC009951.5, OST4, RAP1GAP2,
DYM, RPL12P12, ARHGEF7, TMEM37, RNF214, P2RX5, GEN1, RNF213, ENSG00000224277, DPYSL2, UNC93B8, ATL1, BLVRB, TET1, LIN28A, VCF1, TOX, B3GAT2, C10orf95-AS1, AGPAT3, RTF1, CNBD2, EVA1B, RECK, PCBP2,
GFRA3, NR3C1, RTN3, PSRC1, GLUL, COPB2-DT, ENSG00000279725, KCNH3, AC008622.2, OXER1, RNU7-160P, VASN, TSPAN31, IRF8, AC106820.4, ENSG00000258186, ATG5, OSGEPL1-AS1, TLE6, KRT86, BATF2, PPP4R2, MYL11, RNA5SP296, ENSG00000234699
